Organism: Saccharomyces cerevisiae S288C
Source: Alliance of Genome Resources disease annotations
Evidence codes: IEA electronic annotation

Associated genes (1):
- VPS54 (Vps54p): implicated via orthology, IEA based on Vps54 (Mmu)

Disease: Werdnig-Hoffmann disease
A childhood spinal muscular atrophy that is a severe form and is characterized by muscle weakness onset from birth to six months of age, the inability to sit unassisted and that has material basis in a mutation or deletion in the telomeric copy of the SMN gene, known as SMN1, on chromosome 5q13.
Identifier: DOID:13137
Synonyms: acute spinal muscular atrophy; hereditary motor neuropathy proximal type I; HMN (hereditary motor neuropathy) proximal type I; infantile muscular atrophy; infantile spinal muscular atrophy; progressive muscular atrophy of infancy
Parent terms: is a childhood spinal muscular atrophy
